Organism: Danio rerio
Source: Alliance of Genome Resources curated wild-type expression
Aspect: zebrafish anatomy

Genes expressed here (3):
- fzd8a (frizzled class receptor 8a): (Pharyngula:Prim-5, RNA in situ) PMID:18924237; (Pharyngula:Prim-25, RNA in situ) PMID:18924237
- sox9b (SRY-box transcription factor 9b): (Gastrula:Bud, RNA in situ) PMID:24915580
- tfap2a (transcription factor AP-2 alpha): (Gastrula:75%-epiboly, RNA in situ) PMID:23712262

Further genes annotated to more specific terms (6):
ackr3b ctnnb2 eya1 gdnfa lef1 sfrp1a

Structure: neurectodermal cell
Identifier: ZFA:0009080
Synonyms: neurectoderm cell
Parent terms: is a anatomical entity; is a cell
Child terms with annotated genes: interneuromast cell (6)
